Organism: Rattus norvegicus
Source: Gene Ontology annotations
Aspect: biological process
Evidence codes: IEA electronic annotation; IEP expression pattern; ISO sequence orthology

Genes annotated directly (6):
- Abcg1 (ATP binding cassette subfamily G member 1): involved in, IEA; ISO
- Ccl2 (C-C motif chemokine ligand 2): involved in, IEP PMID:18483405
- Adam17 (ADAM metallopeptidase domain 17): involved in, ISO
- Ccl5 (C-C motif chemokine ligand 5): involved in, IEP PMID:20623482
- Abcg4 (ATP binding cassette subfamily G member 4): involved in, IEA; ISO
- Nos3 (nitric oxide synthase 3): involved in, IEP PMID:17918268

Shown not to apply (1):
- Abca1 (ATP binding cassette subfamily A member 1): involved in, ISO

Further genes annotated to more specific terms (1):
Scarb1

GO term: cellular response to high density lipoprotein particle stimulus
Any process that results in a change in state or activity of a cell (in terms of movement, secretion, enzyme production, gene expression, etc.) as a result of a high density lipoprotein particle stimulus.
Identifier: GO:0071403
Synonyms: cellular response to high-density lipoprotein particle stimulus
Parent terms: is a cellular response to lipoprotein particle stimulus
Child terms with annotated genes: high density lipoprotein particle mediated signaling (1)
